# Kabuki syndrome

Organism: Homo sapiens
Source: GenCC gene-disease validity submissions

Genes (3):
- KDM6A (lysine demethylase 6A): supportive (autosomal dominant, Orphanet) PMID:21882399 PMID:22197486
- KMT2D (lysine methyltransferase 2D): supportive (autosomal dominant, Orphanet) PMID:21882399
- RAP1A (RAP1A, member of RAS oncogene family): moderate (autosomal dominant, PanelApp Australia) PMID:26280580

Identifier: MONDO:0016512
